MH1 domain binding
Bos taurus, Gene Ontology annotations

Binding to a MH1 (MAD homology 1) protein domain. The MH1 domain is found at the amino terminus of MAD related proteins such as Smads and can mediate DNA binding in some proteins. Smads also use the MH1 domain to interact with some transcription factors.

Identifier: GO:0035501
Synonyms: MAD homology 1 domain binding
Parent terms: is a protein domain specific binding
Aspect: molecular function
Evidence codes: ISS sequence or structural similarity

Genes annotated directly (1):
- HMGA2 (high mobility group AT-hook 2): enables, ISS
